striatal degeneration 2
Homo sapiens, Alliance of Genome Resources disease annotations

A multiple system atrophy characterized by hyperkinetic movements, mainly chorea, resulting from dysfunction of the basal ganglia that has material basis in heterozygous mutation in the PDE10A gene on chromosome 6q27.

Identifier: DOID:0060998
Synonyms: ADSD2; striatal degeneration, autosomal dominant 2
Parent terms: is a multiple system atrophy; is a Striatal Degeneration, Autosomal Dominant
Evidence codes: IAGP association of genotype and phenotype

Associated genes (1):
- PDE10A (phosphodiesterase 10A): implicated, IAGP
